GO term: regulation of intracellular pH
Species: Nakaseomyces glabratus CBS 138
Database: Gene Ontology annotations
Description: Any process that modulates the internal pH of a cell, corresponding to a change in hydrogen ion concentration.
Identifier: GO:0051453
Synonyms: cell pH regulation; cellular hydrogen ion homeostasis; cellular pH regulation; pH regulation in cell; proton homeostasis; regulation of cell pH
Parent terms: is a regulation of pH; is a intracellular monoatomic cation homeostasis; is a regulation of biological quality
Child terms with annotated genes: intracellular pH reduction (1)
Aspect: biological process
Evidence codes: IEA electronic annotation

Genes annotated directly (1):
- PMA1 (H(+)-exporting P2-type ATPase PMA1): acts upstream of or within, IEA

Further genes annotated to more specific terms (1):
VPH2
